Gene set: Hypochromic Anemia
Species: Homo sapiens
Database: Enrichr library GeDiPNet 2023
Set type: genes associated with a disease
Resource: http://gedipnet.bicnirrh.res.in/

Genes (10):
ELMO2, GATA1, HYOU1, IREB2, IRX5, PUS1, SF3B1, STEAP3, TET2, TF
